Organism: Mus musculus
Source: Mouse Genome Informatics, Mammalian Phenotype annotations of single-gene genotypes

Genes whose perturbation gives this phenotype (27):
- Cebpe (CCAAT/enhancer binding protein epsilon): Cebpe<tm1Kgx>/Cebpe<tm1Kgx> PMID:9371821
- Chd7 (chromodomain helicase DNA binding protein 7): Chd7<Looper>/Chd7<+> PMID:24840056; Chd7<Trooper>/Chd7<+> PMID:29615807
- Ctnnb1 (catenin beta 1): Ctnnb1<tm1(Nfkbia)Rsu>/Ctnnb1<+> PMID:11585809
- Dsg3 (desmoglein 3): Dsg3<tm1Stan>/Dsg3<tm1Stan> PMID:9166409; Dsg3<sqk>/Dsg3<sqk> PMID:25542773
- Dst (dystonin): Dst<Tg4>/Dst<Tg4> PMID:24381311
- Eda (ectodysplasin-A): Eda<Ta-6J>/Y PMID:15972955
- Elp1 (elongator complex protein 1): Elp1<tm1.2Id>/Elp1<tm1.2Id> PMID:22922231; Elp1<tm1.1Id>/Elp1<tm1.2Id> PMID:22922231
- exf (exfoliative): exf/exf PMID:131843
- Fas (Fas cell surface death receptor): Fas<lpr>/Fas<lpr> PMID:17208228
- Fes (Fes proto-oncogene, tyrosine kinase): Fes<tm1Mcs>/Fes<tm1Mcs> PMID:11021537
- Fign (fidgetin): Fign<fi>/Fign<fi>
- Foxp3 (forkhead box P3): Foxp3<sf>/Y PMID:2320565; Foxp3<tm3(HBEGF/GFP)Ayr>/Foxp3<tm3(HBEGF/GFP)Ayr> PMID:17136045
- Il6st (interleukin 6 signal transducer): Il6st<tm1Ard>/Il6st<tm1Ard> PMID:11457894
- Itgb2 (integrin beta 2): Itgb2<tm2Bay>/Itgb2<tm2Bay> PMID:9653089
- Nfkbiz (nuclear factor of kappa light polypeptide gene enhancer in B cells inhibitor, zeta): Nfkbiz<tm1Aki>/Nfkbiz<tm1Aki> PMID:15671285; Nfkbiz<tm1Aki>/Nfkbiz<tm1Aki> PMID:18441309
- Plg (plasminogen): Plg<tm1Jld>/Plg<tm1Jld> PMID:9473227
- Rad23b (RAD23 homolog B, nucleotide excision repair protein): Rad23b<tm1Gvh>/Rad23b<tm1Gvh> PMID:11809813
- Sftpc (surfactant associated protein C): Sftpc<tm1Swg>/Sftpc<tm1Swg> PMID:12519727
- sgl (scraggly): sgl/sgl PMID:10441736
- Slc33a1 (solute carrier family 33 (acetyl-CoA transporter), member 1): Slc33a1<tm1.1Lpu>/Slc33a1<+> PMID:24828632
- Snai2 (snail family zinc finger 2): Snai2<tm2Grid>/Snai2<tm2Grid> PMID:9659933
- Syne1 (spectrin repeat containing, nuclear envelope 1): Syne1<tm1.1Mcn>/Syne1<tm1.1Mcn> PMID:19008300
- Tgfa (transforming growth factor alpha): Tgfa<wa1>/Tgfa<wa1> PMID:13358719
- Tgfb1 (transforming growth factor, beta 1): Tgfb1<tm1Doe>/Tgfb1<tm1Doe> PMID:1436033
- Tom1l2 (target of myb1-like 2 (chicken)): Tom1l2<Gt(XG909)Byg>/Tom1l2<Gt(XG909)Byg> PMID:18343975
- Trp73 (transformation related protein 73): Trp73<tm1Fmc>/Trp73<tm1Fmc> PMID:10716451
- Zfp36 (zinc finger protein 36): Zfp36<tm1Pjb>/Zfp36<tm1Pjb> PMID:8630730

Phenotype: conjunctivitis
inflammation of the mucous membrane that lines the inner surface of the eyelids and the front of the eyeball
Identifier: MP:0001852
Parent terms: is a eye inflammation
